mononuclear phagocyte
Homo sapiens, TISSUES (Jensen lab), knowledge channel; confidence from 1 to 5

Any cell of the monocyte-macrophage lineage, including macrophages, monocytes, and their precursors in the monocytic series.

Identifier: BTO:0001433
Parent terms: is a mononuclear cell; is a phagocyte; is a marrow cell
Child terms with annotated genes: monocyte (72)
Aspect: BrendaTissueOBO

Genes annotated directly: confidence 4, UniProtKB-RC (72):
- ADAM17 (ADAM metallopeptidase domain 17)
- ARIH1 (ariadne RBR E3 ubiquitin protein ligase 1)
- ATP10D (ATPase phospholipid transporting 10D (putative))
- BANP (BTG3 associated nuclear protein)
- C1QA (complement C1q A chain)
- C1QC (complement C1q C chain)
- CCL17 (C-C motif chemokine ligand 17)
- CCL23 (C-C motif chemokine ligand 23)
- CCR1 (C-C motif chemokine receptor 1)
- CCR3 (C-C motif chemokine receptor 3)
- CCRL2 (C-C motif chemokine receptor like 2)
- CD27 (CD27 molecule)
- CD300E (CD300e molecule)
- CD300LD (CD300 molecule like family member d)
- CEACAM1 (CEA cell adhesion molecule 1)
- CLEC10A (C-type lectin domain containing 10A)
- CLEC17A (C-type lectin domain containing 17A)
- CLIP1 (CAP-Gly domain containing linker protein 1)
- CTSG (cathepsin G)
- CXCL1 (C-X-C motif chemokine ligand 1)
- CXCL11 (C-X-C motif chemokine ligand 11)
- CXCL3 (C-X-C motif chemokine ligand 3)
- CXCL5 (C-X-C motif chemokine ligand 5)
- CXCL9 (C-X-C motif chemokine ligand 9)
- CXCR4 (C-X-C motif chemokine receptor 4)
- CYSLTR1 (cysteinyl leukotriene receptor 1)
- DCSTAMP (dendrocyte expressed seven transmembrane protein)
- DUSP7 (dual specificity phosphatase 7)
- FBP1 (fructose-bisphosphatase 1)
- FPR2 (formyl peptide receptor 2)
- GPR171 (G protein-coupled receptor 171)
- HCAR3 (hydroxycarboxylic acid receptor 3)
- HHEX (hematopoietically expressed homeobox)
- IFNAR2 (interferon alpha and beta receptor subunit 2)
- IL1B (interleukin 1 beta)
- IRF8 (interferon regulatory factor 8)
- LILRB2 (leukocyte immunoglobulin like receptor B2)
- LILRB3 (leukocyte immunoglobulin like receptor B3)
- LILRB4 (leukocyte immunoglobulin like receptor B4)
- LITAF (lipopolysaccharide induced TNF factor)
- LTC4S (leukotriene C4 synthase)
- LY6E (lymphocyte antigen 6 family member E)
- LY86 (lymphocyte antigen 86)
- MARK3 (microtubule affinity regulating kinase 3)
- MECOM (MDS1 and EVI1 complex locus)
- MT1H (metallothionein 1H)
- NFKBIA (NFKB inhibitor alpha)
- NFKBIZ (NFKB inhibitor zeta)
- OAS3 (2'-5'-oligoadenylate synthetase 3)
- OASL (2'-5'-oligoadenylate synthetase like)
- PARG (poly(ADP-ribose) glycohydrolase)
- PDE4A (phosphodiesterase 4A)
- PIK3C2B (phosphatidylinositol-4-phosphate 3-kinase catalytic subunit type 2 beta)
- PPBP (pro-platelet basic protein)
- PRCC (proline rich mitotic checkpoint control factor)
- PTK2B (protein tyrosine kinase 2 beta)
- RC3H2 (ring finger and CCCH-type domains 2)
- RUNX1 (RUNX family transcription factor 1)
- RUNX1T1 (RUNX1 partner transcriptional co-repressor 1)
- RUVBL1 (RuvB like AAA ATPase 1)
- SCO2 (synthesis of cytochrome C oxidase 2)
- SERPINB2 (serpin family B member 2)
- SIGLEC1 (sialic acid binding Ig like lectin 1)
- SIRPA (signal regulatory protein alpha)
- TFE3 (transcription factor binding to IGHM enhancer 3)
- TNFSF13B (TNF superfamily member 13b)
- TNIP3 (TNFAIP3 interacting protein 3)
- TOR2A (torsin family 2 member A)
- TREM1 (triggering receptor expressed on myeloid cells 1)
- TXN (thioredoxin)
- ZNF688 (zinc finger protein 688)
- ZNF785 (zinc finger protein 785)
